Organism: Mus musculus
Source: miEAA, GO Annotations indirect mature

microRNAs (5):
- mmu-miR-758-3p
- mmu-miR-181a-5p
- mmu-miR-124-3p
- mmu-miR-7b-5p
- mmu-miR-9-5p

microRNA set: oxidoreductase activity, acting on paired donors, with oxidation of a pair of donors resulting in the reduction of molecular oxygen to two molecules of water (GO:0016717)
